Haplochromis xenognathus: curated Gene Ontology annotations
Source: UniProt-GOA
Evidence codes: ISS sequence or structural similarity

glucose-6-phosphatase activity (molecular function, GO:0004346)
- g6pc1 (Glucose-6-phosphatase catalytic subunit 1): enables, ISS

endoplasmic reticulum membrane (cellular component, GO:0005789)
- g6pc1: located in, ISS
